Disease: hereditary hypophosphatemic rickets with hypercalciuria
Species: Rattus norvegicus
Database: Alliance of Genome Resources disease annotations
Description: A rickets that has material basis in increased serum 1,25-dihydroxyvitamin D levels and increased intestinal calcium absorption and is characterized by the presence of hypophosphatemia secondary to renal phosphate wasting, radiographic and/or histologic evidence of rickets, limb deformities, muscle weakness, and bone pain.
Identifier: DOID:0050947
Synonyms: AUTOSOMAL RECESSIVE HYPOPHOSPHATEMIC BONE DISEASE; HHRH; hypercalciuric rickets; hypophosphatemic rickets with hypercalciuria; SLC34A3-RELATED CONDITION; SLC34A3-RELATED DISORDERS
Parent terms: is a digenic disease; is a Hypercalciuria; is a Familial Hypophosphatemic Rickets
Evidence codes: IEA electronic annotation

Associated genes (2):
- Slc34a1 (solute carrier family 34 member 1): implicated via orthology, IEA based on SLC34A1 (Hsa), Slc34a1 (Mmu)
- Slc34a3 (solute carrier family 34 member 3): implicated via orthology, IEA based on SLC34A3 (Hsa)
